Transcription factor: ZNF442 (zinc finger protein 442)
Species: Homo sapiens
Database: ChEA3 tissue library, colon
Content: genes co-expressed with the factor in samples of this tissue

Co-expressed genes (300):
ZC3H6, C2orf92, CTD-2311M21.2, ZNF891, FRRS1L, ZNF571, IFT38, ZNF549, PCDHGA8, ZNF154, ZNF611, PKD2L2, CA5B, SCAND2P, STRC, ADCY2, ZNF605, FER1L5, ZNF470, ZNF19, RP11-177B4.1, LINC00680, USP49, CECR7, INSL6,
CTD-2554C21.2, KIAA2012, LASP1NB, KCNB1, FAM153CP, LRIG2, CFAP92, SLC13A4, AC002429.5, CCDC200, ZNF383, PKD1L2, RP5-1063M23.3, RP11-507M3.1, AC156455.2, CCDC30, RP11-455G16.1, ZNF674, MAGI2, C12orf60, RP11-9J18.1, WHAMMP3, CYP17A1, PDE11A, ZNF385C,
GTF2IP7, SRGAP1, ZNF382, ZNF483, ZNF765, WTIP, CC2D2B, TCTN2, HOMER2, TPTEP1, LRCH3, TEX9, SSTR2, GUSBP2, SBF2, RP11-586D19.1, OR7D2, ANKRD62, OLA1P3, SRARP, SLC47A1, ZNF583, LLNLF-187D8.1, AMZ1, ICA1L,
TTC34, DMAC2L, RP1-274L7.4, SCART1, RPL23AP87, UNC80, CH17-472G23.2, TTC6, KIF6, C12orf76, ABRAXAS1, ANKRD20A5P, ZNF788P, L3MBTL1, ZNF546, SLC7A14, ANKRD20A19P, PGBD4, GOLGA2P11, ZC3H12B, ACBD7, RP11-646I6.3, SVOP, GADL1, FAM47E,
DNAL1, EFCAB3, CCDC180, ZNF490, FAM228B, BX004987.1, GNB5, TPTE2P2, TSPAN10, GOLGA8R, CARD14, NPFFR1, SCN1A, MTO1, CFAP221, ZNF568, CCDC148, ZNF774, AC110926.4, ZNF426, TRIM73, NANOG, ZNF527, ST8SIA5, RP11-454P7.3,
GALR1, MPPED2, ZNF333, CFL1P1, ZNF670-ZNF695, RYR3, SEC14L6, STK33, LIN28A, FBXO24, MPV17L, DENND2C, RP11-453N18.1, HEATR4, RPS6KA5, CSPG4P12, TIGD1, CORIN, NOS2P3, CYB5R5, LDHAL6CP, TTC7B, ZNF675, ARIH1, FBXL20,
FAM153B, ANKRD30BP2, IGFL4, AP4S1, PDE4DIP, ZNF626, EFCAB12, ABCA9, AL023806.1, SLC22A25, POU5F2, TCF23, SIGLEC15, HNRNPA1P54, PAQR7, TERB1, ZNF557, CCDC122, HYDIN, RP5-1000K24.2, TMEM116, CLN5, NEGR1, SULT1C5P, RP11-58E21.1,
RILPL1, ZNF562, EFCAB6, SLC16A10, MYCBPAP, CCDC144BP, ADAM32, SZT2, RP11-169L17.3, DNAAF1, MYO15A, ZNF667, CCDC144A, RP11-15B24.5, HTN1, FGF13, ZNF445, KLRD1, MTRFR, MCF2L2, CCDC144CP, SMIM8, LYRM7, ZNF8, ATP6V0A2,
ZNF850, ZNF37A, DPY19L2P2, ERCC4, AC008132.13, SKINT1L, ZNF554, SCRG1, KCTD16, ATXN3, SAG, TMC3, SLC24A2, INTU, HOOK3, C8orf34, NME7, RDH16, ZNF766, DRC8, METTL21EP, SLC25A45, METTL6, ATP5F1AP10, AC008072.1,
ZNF225, ZNF844, MLANA, CFAP74, PLEKHD1, ZNF26, TMEM192, PPP2R2B, TRMT9B, KYNU, KCNG4, SLITRK5, ZFP82, CYP4F8, INPP5B, TOGARAM2, ZFP14, CATSPER2, ZNF791, YIPF4, RP11-111M22.2, KIR3DX1, SUZ12P1, ZBTB8B, ARL10,
AKR1B15, RP11-307A17.2, ASPA, PRDM5, PUS7L, XKR4, OPRM1, EYS, SLC27A5, POLR1HASP, CYP46A1, CFAP251, IRGQ, STK3, ERVW-1, FAM227A, KCNA7, ZSCAN30, CACNA1A, CYP1A2, ZNF431, SERTAD4BP, C2orf81, SLC25A16, ADGRD2,
AC016712.1, FPGT-TNNI3K, FAM161B, ZNF813, ZNF419, LCLAT1, ZNF37BP, RP11-484L7.2, DYNAP, ACOT11, PLEKHA5, TPRXL, TSPAN19, WDPCP, CTB-167G5.6, CEP89, TRAPPC2, RHEX, SFTPB, SLC1A6, GLB1L3, RAB21, NOS1, APOL4, SCD5
